# 2-Phospho-D-glyceric acid

Organism: Homo sapiens
Source: Harmonizome dataset HMDB Metabolites of Enzymes
Set type: metabolite
Association: protein-metabolite associations by manual literature curation
Measurement: association by literature curation

A 2-Phosphoglyceric acid in which the glyceric acid moiety has D (R) configuration. (Chemical Entities of Biological Interest Ontology, CHEBI_17835)

Genes (8):
BPGM, ENO1, ENO2, ENO3, MINPP1, PGAM1, PGAM2, PGAM4

Link: http://www.hmdb.ca/metabolites/HMDB03391
